# PMC10363146-41598 2023 38681 MOESM1 ESM.pdf-414-HEY1 HEY1

Organism: Homo sapiens
Source: Enrichr library Rummagene transcription factors
Set type: gene sets mined from supplementary tables of open-access papers
Resource: https://rummagene.com/

Genes (29):
CYP11B2 DDX60 CASTOR2 HSD3B2 MFSD6 OR1J2 NR5A1 TMX4 HCN4 RAB1A OR1J4 CASTOR3P ELAPOR1 IL36A SMAD3 POLR3E ROR1 UBQLN2 FBXL16 SLC26A7 HSD3B1 FLNA SNRNP40 ZDHHC22 NME6
SCNN1B AK5 CYP11B1 DYTN

Study: PMC10363146
